Organism: Homo sapiens
Source: miEAA, miRTarBase mature

microRNAs (2):
- hsa-miR-96-5p
- hsa-miR-195-3p

microRNA set: MTHFD2L
